Organism: Candida tropicalis MYA-3404
Source: Gene Ontology annotations
Aspect: molecular function
Evidence codes: IEA electronic annotation

Genes annotated directly (1):
- TDH3 (glyceraldehyde-3-phosphate dehydrogenase (phosphorylating)): enables, IEA

GO term: laminin binding
Binding to a laminin, a major glycoprotein constituent of the basement membrane of cells.
Identifier: GO:0043236
Parent terms: is a protein binding; is a extracellular matrix binding
